GAD Gene-Disease Associations
Organism: Homo sapiens
Source: Harmonizome
Gene-disease associations curated from genetic association studies

IL10, IL1A, SFTPB, SFTPD (pneumonia; respiratory distress syndrome, newborn; sepsis; disease cluster belonging to disease group infection (Genetic Association Database))
BICD1, IFNG, SFTPC, TGFB1, TGFBR3, TNF (pulmonary disease, chronic obstructive; pulmonary emphysema; disease cluster belonging to disease group cardiovascular (Genetic Association Database))
SELENOP (secis function; disease cluster belonging to disease group other (Genetic Association Database))
CRB1 (leber congenital amaurosis; A retinal disease that is characterized by nystagmus, sluggish or no pupillary responses, and severe vision loss or blindness. (Human Disease Ontology, DOID_14791))
CYP2D6 (amphetamine-related disorders; brain diseases, metabolic; disease cluster belonging to disease group chemdependency (Genetic Association Database))
AGT, AGTR1 (cardiac output, low)
F2, F5, MTHFR, PDE4D (brain ischemia; intracranial hemorrhages; stroke; disease cluster belonging to disease group cardiovascular (Genetic Association Database))
RET (carcinoma, medullary; neoplasm recurrence, local; thyroid neoplasms; disease cluster belonging to disease group cancer (Genetic Association Database))
APOE (brain ischemia; subarachnoid hemorrhage; vasospasm, intracranial; disease cluster belonging to disease group cardiovascular (Genetic Association Database))
TNF (fatty liver; insulin resistance; overweight; disease cluster belonging to disease group unknown (Genetic Association Database))
ACE, AGT (albuminuria; diabetes mellitus, type 2; diabetic nephropathies; disease cluster belonging to disease group unknown (Genetic Association Database))
BDNF, GIP, GIPR, MTHFR, NOS3, TH (cardiovascular diseases; diabetes mellitus type ii; diabetes mellitus, type 2; metabolic syndrome x; disease cluster belonging to disease group cardiovascular (Genetic Association Database))
HLA-DRB1 (arthritis, rheumatoid; proteinuria; rheumatoid arthritis; rheumatoid nodule; thrombocytopenia; disease cluster belonging to disease group immune (Genetic Association Database))
AHSG (atherosclerosis; calcinosis; cardiovascular diseases; chronic renal failure; kidney failure, chronic; disease cluster belonging to disease group cardiovascular (Genetic Association Database))
TGFB1 (corneal dystrophies, hereditary)
MANEA (cocaine-related disorders; opioid-related disorders; substance-related disorders; disease cluster belonging to disease group chemdependency (Genetic Association Database))
ACE (albuminuria; diabetes mellitus, insulin-dependent; diabetes mellitus, type 1; diabetic nephropathies; diabetic nephropathy; hypertension; disease cluster belonging to disease group unknown (Genetic Association Database))
HLA-A, HLA-DRB1 (herpesviridae infections; kaposi sarcoma; pregnancy complications, infectious; sarcoma, kaposi; disease cluster belonging to disease group infection (Genetic Association Database))
PHOX2B (congenital central hypoventilation syndrome; disease cluster belonging to disease group developmental (Genetic Association Database))
APOE, CRP, IL1B, IL6 (cardiovascular diseases; lupus erythematosus, systemic; disease cluster belonging to disease group cardiovascular (Genetic Association Database))
MTHFR (hyperhomocysteinemia; thromboembolism; venous thrombosis; disease cluster belonging to disease group metabolic (Genetic Association Database))
ERCC3, VEGFA (benzene haematotoxicity; disease cluster belonging to disease group pharmacogenomic (Genetic Association Database))
F5 (activated protein c resistance; blood coagulation disorders; liver diseases; protein c deficiency; protein s deficiency; thrombosis; disease cluster belonging to disease group cardiovascular (Genetic Association Database))
RXRB (systemic vasculitis)
MTHFR (hiv; folate; vitamin b12; disease cluster belonging to disease group infection (Genetic Association Database))
SERPINE1 (body mass diabetes, type 2 glucose insulin resistance; disease cluster belonging to disease group metabolic (Genetic Association Database))
EGFR (adenocarcinoma; lung neoplasms; neoplasm of lung ; neoplasm recurrence, local; disease cluster belonging to disease group cancer (Genetic Association Database))
ADRB2, LPL, NR3C1 (insulin; lipoproteins; disease cluster belonging to disease group metabolic (Genetic Association Database))
MTHFR (colorectal neoplasms; precursor cell lymphoblastic leukemia-lymphoma; stomach neoplasms; disease cluster belonging to disease group cancer (Genetic Association Database))
HLA-C, IL12B, TRAF3IP2 (arthritis, psoriatic; diseases in twins; psoriasis; psoriatic arthropathy; disease cluster belonging to disease group immune (Genetic Association Database))
